RNA lariat debranching enzyme activator activity
Schizosaccharomyces pombe, Gene Ontology annotations

Binds to and increases the activity of an RNA lariat debranching enzyme.

Identifier: GO:0061632
Parent terms: is a ribonuclease activator activity
Aspect: molecular function
Evidence codes: IBA biological aspect of ancestor

Genes annotated directly (1):
- mug161 (CwfJ family splicing factor mug161): enables, IBA
